microRNA set: UGGAGAG
Species: Mus musculus
Database: miEAA, miRBase Seed family mature

microRNAs (1):
mmu-miR-7240-5p
